# Sarcomatoid Renal Cell Carcinoma

Organism: Homo sapiens
Source: Harmonizome dataset DisGeNET Gene-Disease Associations
Set type: disease
Association: gene-disease associations curated from genetic association studies
Measurement: genetic association by data aggregation from genome-wide association and other genetic association studies

Genes (134):
- ACHE (acetylcholinesterase (Yt blood group))
- ACY1 (aminoacylase 1)
- ADIPOQ (adiponectin, C1Q and collagen domain containing)
- AHNAK (AHNAK nucleoprotein)
- AKAP13 (A-kinase anchoring protein 13)
- ALAD (aminolevulinate dehydratase)
- ALDH1A1 (aldehyde dehydrogenase 1 family member A1)
- ALK (ALK receptor tyrosine kinase)
- ALOX12B (arachidonate 12-lipoxygenase, 12R type)
- ALOX5 (arachidonate 5-lipoxygenase)
- ANXA4 (annexin A4)
- AP5M1 (adaptor related protein complex 5 subunit mu 1)
- APAF1 (apoptotic peptidase activating factor 1)
- APRT (adenine phosphoribosyltransferase)
- ASB15 (ankyrin repeat and SOCS box containing 15)
- BAP1 (BRCA1 associated deubiquitinase 1)
- BCHE (butyrylcholinesterase)
- BIRC5 (baculoviral IAP repeat containing 5)
- BIRC7 (baculoviral IAP repeat containing 7)
- BTG3 (BTG anti-proliferation factor 3)
- CAPG (capping actin protein, gelsolin like)
- CARD11 (caspase recruitment domain family member 11)
- CASP2 (caspase 2)
- CD274 (CD274 molecule)
- CNN2 (calponin 2)
- CPQ (carboxypeptidase Q)
- CRABP1 (cellular retinoic acid binding protein 1)
- CRADD (CARD and death domain containing adaptor protein)
- CRYAB (crystallin alpha B)
- CSMD3 (CUB and Sushi multiple domains 3)
- CTSB (cathepsin B)
- CTSD (cathepsin D)
- CUL7 (cullin 7)
- DAPK1 (death associated protein kinase 1)
- DNHD1 (dynein heavy chain domain 1)
- EEF2 (eukaryotic translation elongation factor 2)
- ELOC (elongin C)
- EPAS1 (endothelial PAS domain protein 1)
- ERBB2 (erb-b2 receptor tyrosine kinase 2)
- FAAH2 (fatty acid amide hydrolase 2)
- FAM111B (FAM111 trypsin like peptidase B)
- FLCN (folliculin)
- FLT1 (fms related receptor tyrosine kinase 1)
- FMN2 (formin 2)
- FPGT (fucose-1-phosphate guanylyltransferase)
- GJB1 (gap junction protein beta 1)
- GRB7 (growth factor receptor bound protein 7)
- GSTM1 (glutathione S-transferase mu 1)
- GSTP1 (glutathione S-transferase pi 1)
- GSTT1 (glutathione S-transferase theta 1)
- HARS1 (histidyl-tRNA synthetase 1)
- HNF1A (HNF1 homeobox A)
- HNF1B (HNF1 homeobox B)
- HSPA9 (heat shock protein family A (Hsp70) member 9)
- HSPB1 (heat shock protein family B (small) member 1)
- HSPD1 (heat shock protein family D (Hsp60) member 1)
- IFNA2 (interferon alpha 2)
- IL13 (interleukin 13)
- IL4R (interleukin 4 receptor)
- IL6 (interleukin 6)
- IL6R (interleukin 6 receptor)
- INPP4B (inositol polyphosphate-4-phosphatase type II B)
- KCNMA1 (potassium calcium-activated channel subfamily M alpha 1)
- KDM5C (lysine demethylase 5C)
- KEAP1 (kelch like ECH associated protein 1)
- KRT32 (keratin 32)
- KRT7 (keratin 7)
- KRT8 (keratin 8)
- L1CAM (L1 cell adhesion molecule)
- LDHB (lactate dehydrogenase B)
- LMAN2L (lectin, mannose binding 2 like)
- LRP1B (LDL receptor related protein 1B)
- LRRK2 (leucine rich repeat kinase 2)
- M6PR (mannose-6-phosphate receptor, cation dependent)
- MDM2 (MDM2 proto-oncogene)
- MET (MET proto-oncogene, receptor tyrosine kinase)
- MITF (melanocyte inducing transcription factor)
- MLLT10 (MLLT10 histone lysine methyltransferase DOT1L cofactor)
- MSGN1 (mesogenin 1)
- MTOR (mechanistic target of rapamycin kinase)
- MUC4 (mucin 4, cell surface associated)
- NAV3 (neuron navigator 3)
- NDRG1 (N-myc downstream regulated 1)
- NF2 (NF2, moesin-ezrin-radixin like (MERLIN) tumor suppressor)
- NLRP12 (NLR family pyrin domain containing 12)
- OGG1 (8-oxoguanine DNA glycosylase)
- OR4C13 (olfactory receptor family 4 subfamily C member 13)
- PAK1 (p21 (RAC1) activated kinase 1)
- PAX8 (paired box 8)
- PBRM1 (polybromo 1)
- PDCD1 (programmed cell death 1)
- PDHB (pyruvate dehydrogenase E1 subunit beta)
- PDXDC1 (pyridoxal dependent decarboxylase domain containing 1)
- PEBP1 (phosphatidylethanolamine binding protein 1)
- PGK1 (phosphoglycerate kinase 1)
- PIDD1 (p53-induced death domain protein 1)
- PIK3CA (phosphatidylinositol-4,5-bisphosphate 3-kinase catalytic subunit alpha)
- PNKD (PNKD metallo-beta-lactamase domain containing)
- POMC (proopiomelanocortin)
- PRAME (PRAME nuclear receptor transcriptional regulator)
- PRCC (proline rich mitotic checkpoint control factor)
- PTEN (phosphatase and tensin homolog)
- PTGS2 (prostaglandin-endoperoxide synthase 2)
- PVALB (parvalbumin)
- RELA (RELA proto-oncogene, NF-kB subunit)
- RNF139 (ring finger protein 139)
- RPL14 (ribosomal protein L14)
- RYR1 (ryanodine receptor 1)
- SCARB1 (scavenger receptor class B member 1)
- SETD2 (SET domain containing 2, histone lysine methyltransferase)
- SFRP2 (secreted frizzled related protein 2)
- SHANK1 (SH3 and multiple ankyrin repeat domains 1)
- SLC2A1 (solute carrier family 2 member 1)
- SLC49A4 (solute carrier family 49 member 4)
- SLC5A3 (solute carrier family 5 member 3)
- SOD2 (superoxide dismutase 2)
- SPTBN4 (spectrin beta, non-erythrocytic 4)
- STAT6 (signal transducer and activator of transcription 6)
- SYNE2 (spectrin repeat containing nuclear envelope protein 2)
- TAGLN2 (transgelin 2)
- TET2 (tet methylcytosine dioxygenase 2)
- TFE3 (transcription factor binding to IGHM enhancer 3)
- TGM2 (transglutaminase 2)
- TNFSF10 (TNF superfamily member 10)
- TP53 (tumor protein p53)
- TSC1 (TSC complex subunit 1)
- UNC5C (unc-5 netrin receptor C)
- VHL (von Hippel-Lindau tumor suppressor)
- VIM (vimentin)
- VMO1 (vitelline membrane outer layer 1 homolog)
- YIPF3 (Yip1 domain family member 3)
- ZNF536 (zinc finger protein 536)
- ZNF765 (zinc finger protein 765)
- ZNF804A (zinc finger protein 804A)

Link: https://www.disgenet.org/browser/0/1/0/C1266043
